Gene set: collagen-containing extracellular matrix
Species: Homo sapiens
Database: Harmonizome dataset GO Cellular Component Annotations 2025
Link: http://amigo.geneontology.org/amigo/term/GO:0062023
Set type: cellular component
Association: gene-cellular component associations from curated gene annotations
Measurement: association by literature curation

Genes (384):
COL11A1, MMRN1, F7, AGRN, COL9A1, MATN4, COL7A1, MATN3, ICAM1, COL26A1, CSPG4, CXCL12, ZP3, SOST, FGFR2, COL4A4, AZGP1, SERPINH1, ITIH4, SFRP2, NPPA, FGFBP3, EGFL7, CILP, LAMB3,
C17orf58, ERLN, S100A6, PPP3CA, MXRA5, AGXT, PRTN3, SSC5D, ASPN, SERPINB8, MATN1, FGB, LAMC1, ITIH2, TGM4, SERPINB1, LOXL4, C1QA, AHSG, ADAMTSL4, C1QC, COL16A1, FN1, COL5A3, ANG,
ANGPTL6, COL10A1, COL21A1, PLOD3, SRPX, COL24A1, SERPINA3, TTF2, COL12A1, GDF15, NID1, AMBP, KAZALD1, SDC2, AIFM2, COL22A1, CDH2, PLOD2, CBLN1, SGPP2, LUM, TGM2, FGA, FBLN1, IGFBP7,
COL14A1, HTRA1, ANGPTL5, ANXA8L1, CD151, NPNT, WNT2B, COL17A1, S100A8, GDF10, BGN, HAPLN1, AMELX, ANGPTL4, SPON1, ZG16, COL25A1, COL1A2, SFRP1, CASK, ADAM19, TGFBI, LAMB1, ITIH5, LAMA5,
F3, CTSS, LOX, SFTPA2, SLPI, TIMP3, COL9A2, MYOC, CTSZ, COL2A1, ERBIN, FBLN2, COL9A3, CHADL, ANGPT2, FMOD, LAMA4, CCN2, MXRA7, ABI3BP, CPA4, HNRNPM, SPOCK1, FCN3, TNNC1,
ITIH1, OTOL1, DAG1, COL4A2, COL27A1, KRT1, MFAP2, PCOLCE, WNT2, AMTN, VCAN, SMOC1, CTSD, APCS, STK4, SERPINC1, ANXA1, EMILIN1, IL7, COL3A1, MDK, MFAP5, TNXB, HMCN2, CTSL,
LMAN1L, PZP, ANGPTL1, FGF10, COL4A1, ANXA11, LOXL1, PODN, SDC3, ADAMTS10, ECM1, TGFB3, ADAMTS1, ORM2, F9, MFAP4, COL6A3, ZP2, ACHE, NCAM1, SOD3, FGL1, LMNB2, COL15A1, TNN,
EMILIN3, RARRES2, APOA1, COL5A1, COL19A1, PLAT, COL13A1, MMRN2, ORM1, LEFTY2, BCAM, F12, SERPINE1, TIMP2, APOA4, FCN2, SBSPON, C1QB, CTSG, AMELY, TNR, S100A7, THBS3, COCH, ANGPT4,
THBS4, HSPG2, NID2, ADAMTS4, FGL2, LGALS3BP, MMP8, COL6A6, ADAMTS9, WNT5B, S100A9, PRSS58, CTHRC1, LTBP4, HRNR, PODNL1, PLOD1, DEFA1, MMP2, TGFB1, ANXA7, ANXA2, CBLN4, ANXA4, WNT5A,
LTBP1, APLP1, MUC2, TINAG, CLU, ADIPOQ, ANGPTL3, FREM2, APOE, COL4A3, IFNA2, SULF1, USH2A, CLEC3B, S100A4, THBS2, LGALS1, INHBE, SERPINF1, MATN2, AEBP1, SERPINB6, ADAMTS3, ANXA5, ANXA6,
LGALS9, SLC48A1, THBS1, FCN1, FREM1, CFP, COL4A5, FRAS1, LAMC2, TPSB2, ADAMDEC1, MMP28, COL4A6, THSD4, TPSAB1, EMILIN2, SERPINA5, HPX, SERPINB9, LOXL2, A2M, EDIL3, WNT8A, FBLN5, ADAM11,
SERPINF2, S100A10, PRELP, FGG, GREM1, HSP90B1, SEMA3B, VWA2, FIBCD1, ESM1, GPC1, CTSB, PCSK6, FBN2, SEMA7A, EFEMP2, COL11A2, FLG, CDH13, LRRC15, COL8A2, CTSH, COL6A1, PDGFB, HDGF,
P3H1, LGALS4, SMOC2, TGFB1I1, F13A1, EFEMP1, CMA1, COMP, OGN, SPARC, CDON, LAMA1, L1CAM, LGALS3, COL18A1, PKM, APOH, LAMA2, COL20A1, COL5A2, COL8A1, SERPINE2, VWA1, COLEC12, ANGPTL2,
SERPINA1, MMP9, DCN, VIT, CRELD1, IGFBPL1, CSTB, KNG1, MUC17, ADAMTS20, TINAGL1, POSTN, CTSF, CLCF1, MGP, MFGE8, CCDC80, COL6A2, VWF, PXDN, ZP4, SERPINB12, ELANE, APOC3, FREM3,
MMP23B, COL6A5, LTBP3, SRPX2, COL28A1, LOXL3, HMCN1, PLSCR1, DPT, A1BG, ANGPTL7, FBN1, VTN, COL23A1, SERPING1, CLEC14A, PF4, PLPPR2, ADAMTS8, MARCO, CTSC, PLPPR3, P3H2, COLQ, PLG,
ANGPT1, SHH, NDP, GH1, LMAN1, TGFB2, DST, COL1A1, ACAN
